Organism: Caenorhabditis elegans
Source: WormEnrichr library Anatomic Associations WormBase 2018
Set type: genes associated with an anatomical structure

Genes (44):
ace-2 add-1 cam-1 ceh-14 cfi-1 cho-1 deg-1 deg-3 dhc-3 dkf-1 dop-5 egl-5 flp-11 flp-20 glr-1 glr-2 goa-1 gpa-16 inx-13 inx-19 inx-7 kel-8 mab-21 mab-9 mec-6
mps-3 mps-4 mpz-1 ncam-1 nhr-83 nmr-1 pdfr-1 pnc-1 rab-6.1 rig-1 rig-6 seb-3 ser-2 unc-17 unc-3 unc-36 unc-8 unc-9 vab-15

Set: PVCR(WBbt:0004092)
